Organism: Mus musculus
Source: Mouse Genome Informatics, Mammalian Phenotype annotations of single-gene genotypes

Genes whose perturbation gives this phenotype (1):
- Cav1 (caveolin 1, caveolae protein): Cav1<tm1.1Aia>/Cav1<tm1.1Aia> PMID:21467199

Phenotype: increased endometrial gland number
greater than normal numbers of the simple or branched tubular glands found in the mucus membrane of the uterus
Identifier: MP:0013401
Synonyms: increased uterine gland number
Parent terms: is a abnormal endometrial gland number
